Organism: Homo sapiens
Source: Enrichr library Rare Diseases GeneRIF Gene Lists
Set type: genes associated with a disease
Resource: https://www.ncbi.nlm.nih.gov/gene/about-generif

Genes (103):
- ACE (angiotensin I converting enzyme)
- ACTC1 (actin alpha cardiac muscle 1)
- ACVR1 (activin A receptor type 1)
- ALK (ALK receptor tyrosine kinase)
- ATP2A2 (ATPase sarcoplasmic/endoplasmic reticulum Ca2+ transporting 2)
- AXIN1 (axin 1)
- BCOR (BCL6 corepressor)
- BMP4 (bone morphogenetic protein 4)
- BMPR2 (bone morphogenetic protein receptor type 2)
- CCDC22 (CCC complex scaffolding subunit CCDC22)
- CCN1 (cellular communication network factor 1)
- CD44 (CD44 molecule (IN blood group))
- CFC1 (cryptic, EGF-CFC family member 1)
- CITED2 (Cbp/p300 interacting transactivator with ED-rich tail 2)
- COL3A1 (collagen type III alpha 1 chain)
- CREBBP (CREB binding lysine acetyltransferase)
- CRELD1 (CRELD disulfide isomerase 1)
- CRP (C-reactive protein)
- CTF1 (cardiotrophin 1)
- DEL22Q11.2 (Chromosome 22q11.2 deletion syndrome, distal)
- DEL9P (Chromosome 9p deletion syndrome)
- EDN1 (endothelin 1)
- ENG (endoglin)
- EVC (EvC ciliary complex subunit 1)
- EVC2 (EvC ciliary complex subunit 2)
- F13A1 (coagulation factor XIII A chain)
- F2 (coagulation factor II, thrombin)
- F5 (coagulation factor V)
- FGA (fibrinogen alpha chain)
- FGF13 (fibroblast growth factor 13)
- FGFR2 (fibroblast growth factor receptor 2)
- FLT1 (fms related receptor tyrosine kinase 1)
- FOXL2 (forkhead box L2)
- G6PC3 (glucose-6-phosphatase catalytic subunit 3)
- GATA4 (GATA binding protein 4)
- GATA6 (GATA binding protein 6)
- GJA1 (gap junction protein alpha 1)
- HAND2 (heart and neural crest derivatives expressed 2)
- HEY2 (hes related family bHLH transcription factor with YRPW motif 2)
- HMGA2 (high mobility group AT-hook 2)
- HSPA1A (heat shock protein family A (Hsp70) member 1A)
- HTR4 (5-hydroxytryptamine receptor 4)
- HYDIN (HYDIN axonemal central pair apparatus protein)
- ICAM1 (intercellular adhesion molecule 1)
- IL27 (interleukin 27)
- ISL1 (ISL LIM homeobox 1)
- KMT2D (lysine methyltransferase 2D)
- MIR139 (microRNA 139)
- MIR196A2 (microRNA 196a-2)
- MIR27A (microRNA 27a)
- MIR499A (microRNA 499a)
- MMACHC (metabolism of cobalamin associated C)
- MT-ND1 (mitochondrially encoded NADH dehydrogenase 1)
- MTHFR (methylenetetrahydrofolate reductase)
- MYH3 (myosin heavy chain 3)
- MYH6 (myosin heavy chain 6)
- MYH7 (myosin heavy chain 7)
- NEXN (nexilin F-actin binding protein)
- NFATC1 (nuclear factor of activated T cells 1)
- NFKB1 (nuclear factor kappa B subunit 1)
- NKX2-5 (NK2 homeobox 5)
- NOS3 (nitric oxide synthase 3)
- NOTCH1 (notch receptor 1)
- NOTCH3 (notch receptor 3)
- NPPA (natriuretic peptide A)
- NPPB (natriuretic peptide B)
- NR2F2 (nuclear receptor subfamily 2 group F member 2)
- OSR1 (odd-skipped related transcription factor 1)
- PCSK6 (proprotein convertase subtilisin/kexin type 6)
- PGF (placental growth factor)
- PITX2 (paired like homeodomain 2)
- PLN (phospholamban)
- PTPN11 (protein tyrosine phosphatase non-receptor type 11)
- RECQL4 (RecQ like helicase 4)
- RIT1 (Ras like without CAAX 1)
- ROCK2 (Rho associated coiled-coil containing protein kinase 2)
- RTN4 (reticulon 4)
- SALL4 (spalt like transcription factor 4)
- SCN5A (sodium voltage-gated channel alpha subunit 5)
- SENP2 (SUMO specific peptidase 2)
- SH2B1 (SH2B adaptor protein 1)
- SKI (SKI proto-oncogene)
- SLN (sarcolipin)
- SMAD4 (SMAD family member 4)
- SMN2 (survival of motor neuron 2, centromeric)
- SOS1 (SOS Ras/Rac guanine nucleotide exchange factor 1)
- SRPK2 (SRSF protein kinase 2)
- SUMO1 (small ubiquitin like modifier 1)
- TBX20 (T-box transcription factor 20)
- TBX3 (T-box transcription factor 3)
- TBX5 (T-box transcription factor 5)
- TFAP2A (transcription factor AP-2 alpha)
- TGFB2 (transforming growth factor beta 2)
- TGFBR2 (transforming growth factor beta receptor 2)
- TLL1 (tolloid like 1)
- TNNI3 (troponin I3, cardiac type)
- TP53 (tumor protein p53)
- TP63 (tumor protein p63)
- VCAM1 (vascular cell adhesion molecule 1)
- VEGFA (vascular endothelial growth factor A)
- WASHC5 (WASH complex subunit 5)
- YAP1 (Yes1 associated transcriptional regulator)
- ZFPM2 (zinc finger protein, FOG family member 2)

Gene list: Atrial septal defect ostium primum
